Organism: Homo sapiens
Source: miEAA, Cellular miRNAome Highly expressed mature

microRNAs (11):
- hsa-let-7a-5p
- hsa-let-7f-5p
- hsa-miR-100-5p
- hsa-miR-181a-5p
- hsa-miR-205-5p
- hsa-miR-21-5p
- hsa-miR-22-3p
- hsa-miR-26a-5p
- hsa-miR-27a-3p
- hsa-miR-31-5p
- hsa-miR-92a-3p

microRNA set: Highly expressed in Sebocyte
